ichthyosis
Homo sapiens, Rat Genome Database disease ontology annotations

A skin disease characterized by drying and scaling of skin with the accumulation of thick scales and cracks that may be painful or bleed.

Identifier: DOID:1697
Synonyms: ichthyoses; non-syndromic ichthyosis; xeroderma; xerodermas
Parent terms: is a keratosis; is a Skin Abnormalities; is a Infant, Newborn, Diseases
Child terms with annotated genes: Stormorken syndrome (2); autosomal recessive congenital ichthyosis (35); bullous congenital ichthyosiform erythroderma (2); Neu-Laxova syndrome 1 (2); keratosis pilaris atrophicans (2); photosensitive trichothiodystrophy 1 (4); CHIME syndrome (1); Sjogren-Larsson syndrome (2); X-linked ichthyosis (1); ichthyosis vulgaris (4); epidermolytic hyperkeratosis (9); Keratoderma-Ichthyosis-Deafness Syndrome, Autosomal Recessive (1); Ichthyosis, Spastic Quadriplegia, and Mental Retardation (1); Ichthyosis Hystrix (2); Ichthyosis Prematurity Syndrome (1); IFAP Syndrome (3); Ichthyosis with Erythrokeratoderma (1); Lamellar Ichthyosis, Autosomal Dominant Form (1); Ichthyosis Exfoliativa (1); Keratitis-Ichthyosis-Deafness Syndrome (2); ICHTHYOTIC KERATODERMA, SPASTICITY, HYPOMYELINATION, AND DYSMORPHIC FACIAL FEATURES (1); ichthyosis, leukocyte vacuoles, alopecia, and sclerosing cholangitis (1); HID Syndrome (1)
Evidence codes: EXP inferred from experiment; IAGP association of genotype and phenotype; IEP expression pattern; ISO sequence orthology

Genes annotated directly (24):
- AHCY (adenosylhomocysteinase): IAGP from ClinVar PMID:19177456
- DSP (desmoplakin): IAGP from ClinVar PMID:25741868
- SUPV3L1 (Suv3 like RNA helicase): EXP from CTD PMID:19145458
- ALOX12B (arachidonate 12-lipoxygenase, 12R type): IAGP from ClinVar PMID:16116617; IAGP from ClinVar PMID:25741868
- AAGAB (alpha and gamma adaptin binding protein): IAGP from ClinVar PMID:23448244
- NIPAL4 (NIPA like domain containing 4): IAGP from ClinVar PMID:15317751
- GJB2 (gap junction protein beta 2): EXP from CTD PMID:16172043
- PNPLA1 (patatin like domain 1, omega-hydroxyceramide transacylase): EXP from CTD PMID:22246504; IAGP from ClinVar PMID:25741868
- KRT2 (keratin 2): susceptibility, IAGP PMID:7524919
- ASPRV1 (aspartic peptidase retroviral like 1): ISO from OMIA PMID:28249031
- ABHD5 (abhydrolase domain containing 5, lysophosphatidic acid acyltransferase): IAGP from ClinVar PMID:22373837
- SPINT1 (serine peptidase inhibitor, Kunitz type 1): ISO PMID:18832587
- CFTR (CF transmembrane conductance regulator): IAGP from ClinVar PMID:12007216
- ABCA12 (ATP binding cassette subfamily A member 12): IAGP from ClinVar PMID:25741868
- IGFBP3 (insulin like growth factor binding protein 3): IEP PMID:18780604
- COL7A1 (collagen type VII alpha 1 chain): IAGP from ClinVar PMID:28492532
- MDM2 (MDM2 proto-oncogene): IEP PMID:24005053 | treatment, ISO PMID:24005053
- SPINK5 (serine peptidase inhibitor Kazal type 5): IAGP from ClinVar PMID:25741868
- KRT1 (keratin 1): IAGP from ClinVar PMID:25741868
- RNU6ATAC (RNA, U6atac small nuclear): IAGP from ClinVar PMID:25741868
- ST14 (ST14 transmembrane serine protease matriptase): IAGP from ClinVar PMID:25741868
- TGM1 (transglutaminase 1): IAGP from ClinVar PMID:25741868
- KMT2D (lysine methyltransferase 2D): IAGP from ClinVar PMID:25741868
- TNFRSF13B (TNF receptor superfamily member 13B): IAGP from ClinVar PMID:16007087

Genes annotated directly: IAGP from ClinVar (4):
CIC CLCN5 STS IL2RB

Further genes annotated to more specific terms (50):
BRCA2, ALDH3A2, CYP4F22, MBTPS2, SREBF1, TNNT2, LBR, PIGL, LRP1, CIROP, PSAT1, PIEZO2, VPS33B, AP1B1, PNPLA2, CST6, ELOVL4, STIM1, GJB3, PIGA, EBP, CLDN1, KRT5, JUP, PRSS8,
MEFV, SDR9C7, ALOXE3, ELOVL1, CERS3, PHGDH, LAMB3, CARMIL2, SLC27A4, CASP14, FLG, MPLKIP, GTF2H5, GJB4, ORAI1, CCDST, KLK11, KRT10, SULT2B1, KRT14, GBA1, NSDHL, LIPN, UGCG, ERCC2
